Organism: Homo sapiens
Source: Enrichr library Virus-Host PPI P-HIPSTer 2020
Set type: human proteins that interact, or are predicted to interact, with a virus or viral protein
Resource: http://phipster.org/

Genes (17):
BAG3, FN1, GRB2, GSK3B, NEDD4, SFN, SRC, STAT1, STAT3, TERF2, TSG101, YWHAB, YWHAE, YWHAG, YWHAH, YWHAQ, YWHAZ

Gene list: Ebola virus - Mayinga, Zaire, 1976 matrix protein (gene: VP40)
